microRNA set: CUGUGCC
Species: Homo sapiens
Database: miEAA, miRBase Seed family mature

microRNAs (2):
hsa-miR-6529-3p hsa-miR-6889-3p
